Organism: Mus musculus
Source: Rat Genome Database Pathway Ontology annotations
Evidence codes: ISO sequence orthology; TAS traceable author statement

Genes annotated directly (16):
- Grk5 (G protein-coupled receptor kinase 5): ISO PMID:16304060
- Rgs2 (regulator of G-protein signaling 2): ISO PMID:12588881
- Gna11 (guanine nucleotide binding protein, alpha 11): ISO PMID:16141358
- Agtr1a: TAS PMID:10977869; ISO PMID:12446719; ISO PMID:14559250; 2 more
- Arap1 (ArfGAP with RhoGAP domain, ankyrin repeat and PH domain 1): ISO PMID:14559250
- Tyk2 (tyrosine kinase 2): ISO PMID:9314843
- Arrb2 (arrestin, beta 2): ISO PMID:16304060
- Agtrap (angiotensin II, type I receptor-associated protein): ISO PMID:17875818
- Grk3 (G protein-coupled receptor kinase 3): ISO PMID:16304060
- Gnaq (guanine nucleotide binding protein, alpha q polypeptide): ISO PMID:16141358
- Agtr1b: TAS PMID:10977869
- Jak2 (Janus kinase 2): ISO PMID:9287353; ISO PMID:9314843
- Grk6 (G protein-coupled receptor kinase 6): ISO PMID:16304060
- Agt (angiotensinogen): TAS PMID:16141358
- Arrb1 (arrestin, beta 1): ISO PMID:16304060
- Grk2 (G protein-coupled receptor kinase 2): ISO PMID:16304060

Pathway: angiotensin II signaling pathway via AT1 receptor
Angiotensin II signaling through the angiotensin type 1 receptor (AT1) activates downstream signaling pathways and elicits a broad range of physiological responses. It is involved in the regulation of blood pressure and volume, water and electrolyte balance and exerts a potent vasoconstrictive effect.
Identifier: PW:0000527
Parent terms: is a angiotensin II signaling pathway
